# MP_PROLONGED_CIRCADIAN_BEHAVIOR_PERIOD

Organism: Mus musculus
Source: MSigDB 2026.2.Mm, Mammalian Phenotype Ontology

increase in the cycle length of a behavior expressed when exposed to constant conditions without temporal cues

Members (12):
- Cry2 (cryptochrome circadian regulator 2)
- Fbxl3 (F-box and leucine-rich repeat protein 3)
- Impa1 (inositol (myo)-1(or 4)-monophosphatase 1)
- Atp1a3 (ATPase, Na+/K+ transporting, alpha 3 polypeptide)
- Fyn (Fyn proto-oncogene, Src family tyrosine kinase)
- Clock (clock circadian regulator)
- Csnk1e (casein kinase 1, epsilon)
- Rgs16 (regulator of G-protein signaling 16)
- Ciart (circadian associated repressor of transcription)
- Per1 (period circadian clock 1)
- Csnk1d (casein kinase 1, delta)
- Opn4 (opsin 4 (melanopsin))

Exact source: MP:0020469
